VSX1 (visual system homeobox 1)
Homo sapiens, ChEA3, ARCHS4 co-expression library

Content: the 300 genes whose expression follows the factor's most closely across public RNA-seq samples

Co-expressed genes (300):
TMEM238L, TCF23, SCD5, ZBTB8B, NEK4P2, C1QL2, ZNF716, KRT8P1, IZUMO2, HCAR1, EPN2, KCTD19, ZNF713, WFDC1, CRX, PKD1L2, TNR, AP4S1, SCRG1, GRM6, CA5A, OLIG1, PPP5D1P, GTF2IP7, FOXL2NB,
OR7D2, ZNF674, KIR3DX1, NPFFR1, OLA1P3, FAM221A, KIF6, ZNF793, U2AF2, ASPA, GSTO2, MCF2L2, TLCD2, ZNF774, LHFPL5, TRIM73, APOD, GALR1, CATSPERB, PCDHA4, AMD1P4, RILPL1, PLA2G4C, NLGN3, CATIP,
EFCAB6, MORN3, SPATA6L, ZNF382, MRPS17P1, FOS, CABP4, ZNF556, EPPIN, HTN1, USHBP1, RP1L1, ADGRD2, TSLIG3C, LRRC74B, ZNF19, FAAP24, MOGS, TMEM266, PIRT, ZNF891, SLC1A6, MAS1, FAM153CP, F2RL3,
MRLN, ACBD7, ACTG1P9, NXNL2, GTF2IRD2, NIM1K, DELEC1, CA10, RAB35, CFAP69, STPG1, PDZD7, CCDC122, FBXO48, NACC1, PCDHB1, NOS1, HDGF, UPF1, TMC2, CATSPERG, ISY1-RAB43, ATP1A4, CFAP92, TMEM105,
PDCD6IPP2, SLC30A2, HNRNPL, GPR37L1, C5AR2, ZDHHC15, ZNF785, SNTG1, NUGGC, CEACAM22P, SH2D6, CCDC169, ZNF99, SLC7A14, KCNV1, ZNF843, TRMT9B, GLB1L3, SLC52A1, CCDC30, ATCAY, POU5F2, HYKK, MDS2, ABCA9,
MEIOC, MPP4, SZRD1, APH1A, ZNF385C, TMEM236, PCDHGA6, ZNF969P, LYPD5, TMPRSS11BNL, PCDHGA8, HTR3B, NPAP1, PSPN, PRR19, EYS, GANAB, PLEKHD1, KCNG4, MPV17L, FLII, LETM2, RGPD5, LRRC59, PINLYP,
CYP27C1, ZBTB8A, RNFT2, NMNAT1, BCAS4, NOP9, PDE4B, ASB18, GUSBP3, PBX2, TMEM213, ZNF8, EIF4G1, ATXN7L3, RHBG, ZNF169, TAF1L, HAP1, OPHN1, BAG6, FER1L5, INPPL1, FAM9B, DPP3P1, DISP2,
NCMAP, GLIPR1L2, HDLBP, ADAMTS7P4, ZNF554, TERB1, OPRD1, IDO2, PKD2L2, YBX1, ASTN1, IGFL4, HRH4, LRRC36, ZNF665, SLC14A2, TRAF7, FAM227A, NELFB, ZNF835, SLC26A8, RNF222, FBXO24, PDE4C, VSX2,
RPS6KA5, NFE2L1, CCNB3P1, GPR137C, ZNF829, ACTR3C, BLTP2, PDE6A, LPO, INSL6, ZNF527, NR1I3, MYH9, PRELID3A, STOML1, SND1, PRRC2A, FAM120A, ZNF506, FRMPD1, OMG, RPL12, WTIP, RAD23B, HNRNPUL1,
STMND1, ACOXL, P2RX5-TAX1BP3, EEF2, TPTE2P2, CHRNB4, NEU4, HTRA1, PRPF19, CHRM5, TMEM78, MANSC1, OTUD6A, MOGAT3, ASB3, SLC36A2, TSPAN7, WDR1, CA5B, LRRC57, SMG5, PRKCSH, SLFN12L, CEACAM19, AKR1B15,
SLC22A17, FADS6, MAP3K15, EFCAB3, ICA1L, PCDHA9, TCAF2, MTND4P30, SHISA9, ZNF37BP, ZNF396, TOGARAM2, ZDHHC5, DMC1, XKR5, CYP3A43, OPRM1, PXMP4, FUT1, DAND5, NMTRS-TGA3-1, IGHD1-1, IGHD1-14, IGHD1-20, IGHD1-26,
IGHD1-7, IGHD1OR15-1A, IGHD1OR15-1B, IGHD2-21, IGHD4-11, IGHD4-17, IGHD4-23, IGHD4-4, IGHD4OR15-4A, IGHD4OR15-4B, IGHD5-12, IGHD5-18, IGHD5-24, IGHD5-5, IGHD5OR15-5A, IGHD5OR15-5B, IGHD6-13, IGHD6-19, IGHD6-25, IGHD6-6, IGHD7-27, IGHVIII-22-2, TRBD1, TRDD1, TRDD2
